GO term: NADPH binding
Species: Homo sapiens
Database: Gene Ontology annotations
Description: Binding to the reduced form, NADPH, of nicotinamide-adenine dinucleotide phosphate, a coenzyme involved in many redox and biosynthetic reactions.
Identifier: GO:0070402
Synonyms: NADP (reduced) binding; reduced NADP binding; reduced nicotinamide adenine dinucleotide phosphate binding
Parent terms: is a anion binding; is a NADP binding
Aspect: molecular function
Evidence codes: IBA biological aspect of ancestor; IDA direct assay; IEA electronic annotation; IMP mutant phenotype; ISS sequence or structural similarity

Genes annotated directly (17):
- MTRR (5-methyltetrahydrofolate-homocysteine methyltransferase reductase): enables, IDA PMID:11466310
- CBR3 (carbonyl reductase 3): enables, IDA PMID:18493841
- DECR1 (2,4-dienoyl-CoA reductase 1): enables, IDA PMID:15531764
- QDPR (quinoid dihydropteridine reductase): enables, IBA
- SRD5A1 (steroid 5 alpha-reductase 1): enables, IEA
- KDSR (3-ketodihydrosphingosine reductase): enables, ISS
- DUOX1 (dual oxidase 1): enables, IDA PMID:33420071; ISS; IEA
- KCNAB1 (potassium voltage-gated channel subfamily A regulatory beta subunit 1): enables, IDA PMID:17540341
- HMGCR (3-hydroxy-3-methylglutaryl-CoA reductase): enables, IDA PMID:10698924
- DUS2 (dihydrouridine synthase 2): enables, IDA PMID:26429968
- CBR4 (carbonyl reductase 4): enables, IDA PMID:19000905; IDA PMID:25203508
- NDOR1 (NADPH dependent diflavin oxidoreductase 1): enables, IDA PMID:10625700
- GRHPR (glyoxylate and hydroxypyruvate reductase): enables, IDA PMID:16756993
- CRYZ (crystallin zeta): enables, IDA PMID:17497241; IBA
- CYBB (cytochrome b-245 beta chain): enables, IDA PMID:36413210; IDA PMID:38355798
- DHFR (dihydrofolate reductase): enables, IDA PMID:2303423
- LBR (lamin B receptor): enables, IMP PMID:27336722
